Organism: Homo sapiens
Source: Enrichr library PFOCR Pathways 2023
Set type: genes read from a pathway figure of a published paper
Resource: https://pfocr.wikipathways.org/

Genes (9):
APC, LRP5, MST1, TIAM1, LATS2, TAFAZZIN, LRP6, RHO, LATS1

Gene set: PMC6186418 F2
Study: PMC6186418
